Organism: Sus scrofa
Source: TISSUES (Jensen lab), experiments channel; confidence from 1 to 5 (part 2 of 3)
Aspect: BrendaTissueOBO

Genes annotated directly: confidence 0, Array, continued:
DCBLD1, PDZD7, EIF2D, KIAA2013, MAPK4, GRPEL1, NPSR1, PRND, CACNA2D1, CCDC148, MED4, MLX, GSKIP, THAP9, ZNF385A, MRPS34, RUFY4, PARS2, CLCN1, DDX24, TRPM6, KIAA0513, NDUFA6, PLAUR, SKA3,
PLCD1, USF2, KBTBD7, TOMM40, CLMN, FOXA3, DOP1B, SLC39A8, WDR77, PDE10A, CCDC126, CAMK1G, INS, UBE2D4, NTN4, OR5C1, LRRC49, SLC2A11, NUBPL, NTF4, GDAP1, LOXL4, PPP6R2, PILRA, ERICH1,
MAP1LC3A, RBM18, WFIKKN2, REC114, DHRS4, ART1, ADPRM, TRIM66, TCERG1, TC2N, GATB, NLE1, TRIM62, RSRC1, SOHLH1, GPD1, C3H16orf96, TMEM229B, SOWAHB, POGLUT3, TGFA, RNF152, LOC100152873, DNTTIP1, PLCH2,
NOL8, RASGRP3, OAT, NOL4, STAT4, PKLR, NPM3, C2orf73, BCL3, CDK1, NDUFB5, R3HCC1L, DLEU7, GTF3A, GNA14, JAG2, SIRT7, ZNF174, TCEAL4, PLIN4, PRSS22, ACAT1, ZBTB48, TTC27, BTBD17,
HIRIP3, TNFRSF19, SLC60A2, ADORA3, UBD, CDH16, DNAJC12, TMA16, SYTL4, MAGI2, MPHOSPH8, SFTPC, SCRT1, IL17RC, PRDM6, CAPN3, MED7, ANTKMT, SLC28A1, TLCD1, TRAP1, UBE2V1, EFEMP1, LOC100515837, ZSCAN20,
ETFB, TFCP2L1, LRRFIP1, SCAF1, C11orf54, TLK2, SLC66A2, SLC17A5, CIART, KCTD6, WDR25, TRIM21, ZFTRAF1, AGBL5, UBR3, PLA2G2C, LOC100157018, TOR4A, CPLANE2, CACNG5, TTYH2, FXYD5, ASXL3, LOC100627167, SLC30A8,
SSTR1, AGMAT, C14H22orf15, LGR4, GRID2, SH3BP5, FAM222B, BORCS5, TNS2, SOX13, FILIP1, RPL26L1, SERTAD1, TUBA8, VPS18, NAA16, SLC41A2, GRAMD4, STAB1, ENO4, TBC1D14, NDC1, CDK15, KCTD17, NALF2,
SMYD4, PCP4L1, PLA1A, CYRIA, C12orf29, CEP170B, ABCB6, CLDN18, PANX1, TMEM54, CD93, TMEM158, SLU7, MATCAP2, SLC2A4, SH3GLB2, PRKCQ, KHK, RNF5, NCLN, RPP25L, CRACR2A, PGM2L1, RND1, ABHD11,
MICALL2, CSK, IL12A, MORC3, LOC100154979, SLC47A2, RHBDD1, DNPEP, CDH24, MYPOP, AMDHD1, WIPI1, RPL38, BLTP3B, MYL1, IRAG2, BBLN, MCM3AP, B4GALNT2, MRPS27, MMP15, CPOX, C7orf50, MIR98, UFM1,
FAM78A, NEIL1, SLC68A1, ssc-miR-19b, PUS3, CTTNBP2, SYNGR3, NUBP2, SCN7A, NDUFAF1, ATP5MG, ZNF34, PTGR2, RIMBP2, GHDC, ISOC2, DNAH12, DOLK, OLIG1, LHFPL7, FBLN2, RNF123, PPM1L, SIGLEC15, STING1,
NFRKB, ZC3H4, F1RI37_PIG, PPP1R3G, RFXANK, MDGA1, EVI5, SH2D7, DERL3, POLD2, KRT72, EML3, PSMG4, ELMOD1, ACOX3, ATP6V1F, ELAC2, ssc-miR-708-5p, CDC6, TACC3, MATN1, RAB11FIP1, ZNF48, ANKRD49, HAT1,
NTNG1, RUNX2, PARP12, P3H4, TNN, KLHL13, TBC1D16, SUMF2, TAC3, ESRRG, SPP1, CNST, SPART, GOLGA5, ZNF335, COL11A1, CCNE1, LOC100154182, ZNF202, SDSL, VCF1, TRAIP, PGAP3, SERTAD4, KCP,
PTRH2, EMC9, LOC100625810, DNAJA3, GRK4, RPS11, USP35, LOXL2, BCL11B, CIDEB, PDSS1, COL27A1, TSTD2, ARL9, MTHFD2, KCNA1, DDAH1, SLC44A5, SPATA17, SHROOM2, PLK2, SLC25A34, SNRPA1, CRYBG1, LSM2,
SOX21, TNNI1, F1RWE6_PIG, WASHC1, NIPAL1, OXCT1, LOC100513863, XRCC6, UNC80, ZNRF2, ADCY1, TTC21B, STOML2, SUSD4, SOD3, PPP1R13L, PLCXD3, FKBP3, FSD1L, TATDN3, SPICE1, GC, GAS6, FASTKD2, TTYH1,
DSCC1, LOC110259001, CTRL, ME2, SIRT5, PPOX, RINT1, DNHD1, COASY, SYTL5, GABRG2, SCUBE2, K7GRN6_PIG, MSH5, ADAP1, NUDCD3, HAO2, TBC1D30, EDEM2, SLC75A1, CMKLR1, SGSM3, GLTPD2, DCLRE1A, USP49,
TTC29, LOC100513517, AIFM1, KRT25, EML2, COPS9, NRK, POLR2J, KCNJ11, CLDN23, TSPAN11, PKDCC, PANX2, PKP1, MGAT5, MTERF3, NADSYN1, GTF3C1, POLE3, TEX9, NDUFAF5, EGFL7, A0A5G2R9S5_PIG, ITGB2, PREX2,
XYLT1, CFAP58, DCAF13, CDKL1, LIMD2, LOC100512210, LCP1, USP5, PRDX4, IL4R, MGAT4A, EDAR, LYSMD4, MEIS3, GFM1, TBX19, FNDC4, LRP11, PSMC2, RNF20, FAM162B, MOB4, BAP1, OSGEPL1, PRPS2,
MYO1G, HMBS, FOXJ1, LYRM1, FAM3A, SPATA3, FKBP6, CYP51A1, PLPPR4, CNR1, RGSL1, ALG5, URM1, LRFN5, LMX1B, OGG1, HOXA7, PIGQ, NAA30, TNFRSF1A, RNF44, SEPTIN3, FRS3, CARS2, GPN1,
CIBAR1, CALHM2, BCL7B, SP9, IFFO2, CEP57, COL15A1, GARNL3, CASZ1, PNCK, CTDP1, ENDOD1, KCNIP1, P4HTM, TSPAN2, MIB2, MNDA, ZNF662, CDK2, PPL, PLPP6, UBE3A, ATG4C, LRRC32, RIPK4,
ARHGEF39, STX1A, CXCL10, DAPP1, SUMO3, THBD, ASNS, BST1, MYCT1, UBTD1, AMDHD2, NPW, ITPKC, TTF1, DUSP2, DIS3L2, SERPINA5, PSMA2, NECTIN1, CLSTN3, KLHDC7A, PDE1B, CNMD, TMEM116, PSMD6,
C11orf80, USP36, WDR45, ARSB, CHD7, HHLA2, FOXD4, LIG4, TAF11, MON1A, IGFALS, STUB1, NKAP, CIAO1, NEXMIF, CADPS2, C4H8orf33, FOXF2, TCFL5, TTC24, CP, ISCA2, ZBTB37, PRKAB1, NCF1,
LOC100516084, LOXL1, IFNAR2, PKNOX2, ZNF613, C2orf72, GRTP1, TUBB2B, PPEF1, NHSL3, CISH, AARS2, GRIK3, SPACA4, ST8SIA2, PDXK, TAF1A, CSRNP1, ZNF283, SYNC, LRWD1, GGTA1, SIX2, PLAA, BAG4,
TMED5, B4GALT6, UNC119, PLEKHG3, PYM1, RIMS2, VIPR2, LOC100739499, SLC33A1, SYNPO2L, SNRPE, TREX2, VPS37B, KLHDC4, CNPY3, BHLHA9, LRTM2, CADM4, CMTR2, RRP9, LOC100620339, NRDE2, ZNF684, PCSK9, DCAF10,
NUB1, UBAC2, RGP1, CD3G, HLX, BRAT1, CCNC

Genes annotated directly: confidence 1, Array (4295):
DDX3X, TTPAL, MAZ, FAM120B, SLA-11, AAAS, PPP1R12C, RPP30, ABCF3, DENND1B, NUAK1, WDR35, ERCC6L2, CLPX, IL17RA, SLC38A5, GHRHR, LAMA1, TOMM7, CREBRF, NSRP1, RPS19, UBALD2, SPAG5, CSF1,
CD79A, ATP6V0A2, SLC29A3, CDK6, PDE5A, GADD45B, VAC14, TAP1, CAPN7, CDON, ARMCX3, YIPF2, YPEL1, CDC5L, NUP188, FUNDC1, EPHA4, ITGB5, CFAP97, SYT2, CXCL16, GPAA1, LOC100521688, PHYHIPL, ANXA6,
RANGAP1, ARMH3, PLA2G1B, K7GKB8_PIG, SETX, HGSNAT, ARSL, TMEM268, SLC25A38, NMD3, RECK, STK17B, JAG1, MTF2, BNIP3, CDC7, TRAPPC2L, UBXN1, SETD5, TRIM9, MEGF11, CFI, TBC1D23, ARL6IP5, TTYH3,
ANAPC13, TMEM203, MBNL3, OSTM1, FBXO28, PFN1, EPHA7, SDC4, BAG5, FOXO4, HEATR1, KCTD10, ABCB9, COX17, GALNT7, PRDM4, POU6F2, NHERF2, GCN1, IRAG1, PPIG, CCT8, PATZ1, SPATS2, SERTAD3,
ASXL2, ENTPD5, ABRAXAS2, YWHAG, SMARCAL1, CCDC43, NAXE, USP1, RAB22A, NQO2, SET, ITIH5, RFLNA, EEF1D, PRIMA1, BABAM1, SLC25A26, GNG2, NCOA4, CCT2, LONRF3, ING2, CYP4V2, A0A5G2QK97_PIG, GJA5,
RGS2, RIC8B, MMUT, RHBDF2, CHRNA9, SUPT3H, FAM168A, SULF1, DNAJC27, ZC3H14, TRAPPC8, EGFR, ATP6V1B2, DYNC1I1, HDGF, NES, RAB1A, GMNN, HEXD, AK4, HLCS, TMEM127, HSPE1, BFAR, CTRB2,
AFG2A, ARHGEF2, RYR2, GOLPH3L, C20orf194, HLTF, BPNT1, GALK2, SMNDC1, UNK, UBE2K, TIAL1, TNPO1, EIF3A, ARF5, TRADD, ZNF106, ZBTB7A, SEMA3D, OSBPL6, AIF1, SLC30A1, GMPR2, ACSL4, WIPI2,
ASPH, MRPL48, RHOJ, CDK2AP1, NDP, SP3, SLC22A23, DPF2, PARN, NT5DC2, WASHC4, STK35, HES7, FICD, AURKB, GUCY1A1, STK36, HMOX1, CD63, HP1BP3, RAB18, DGKD, BACH2, CACNB3, PSMC5,
ABHD13, STOM, F8, TMEM184B, HS2ST1, TRPC4, KCTD7, RAB3GAP2, GLI2, GHITM, WDFY3, NNT, FREM2, LAMA4, CYP2D6, LRIG3, FLT1, ZMYND8, PRKD1, SGPP1, AAK1, ELF1, FYRD1, WDTC1, ADSL,
USP8, ICMT, DCP1B, MAP4K3, KDM5B, SGO2, ZDHHC20, TMEM176B, NDST2, TRIAP1, C2orf76, RPL35, MANBA, PHETA1, FHL2, LRP6, DST, GPX4, DHFR, CCN1, SVIL, H2AC20, PAN2, PSMD7, ABCC1,
PPP2R5C, TAX1BP3, CHUK, PCIF1, GHR, FBXW5, STAG1, DEK, CDC42EP3, FGF23, ASXL1, F11R, ELMOD2, SNX5, ZNF565, KALRN, TRIP11, FLRT3, CD83, C1orf74, KANSL3, METTL6, STBD1, SLC50A1, MTHFD1,
MC3R, FASTKD4, ATF3, MYEF2, IRF9, GIT1, SLC61A1, GLYCTK, TTC9C, SPRY1, ROBO2, RAB15, VPS41, CCBE1, SGK1, ZMYM5, CREBZF, ZYG11B, NPAS2, BTAF1, PRKCI, SLC30A7, AAR2, HADHA, GSK3A,
EIF4E, CALCRL, PFDN2, SNW1, CNTF, MIR181B-2, MGST3, ERMP1, GPS2, HSPA14, PITPNM3, INPP5F, LAMTOR4, NCOA2, TTC3, FGD4, CKAP2, GAB2, ADCY6, IDH3G, MAMDC4, PCSK5, PHKA2, TERF2, INPP5A,
ENC1, ZBTB6, CEP41, TKT, ST7L, TNPO2, METAP2, AGPS, PDE3A, RMDN1, TNRC6C, MID1IP1, RFC3, CDK8, KIF1B, BCAS3, SLC30A5, SESN3, LRR1, MMD, RNF26, C18orf25, CLIP1, PPIE, COL4A4,
PPP6R1, SHANK1, CIB2, STRN4, RRAGC, LONP2, ELOVL2, UGCG, GPC3, NCBP2, MTSS1, ASF1B, STX2, RB1, DNAH10, CCDC93, POLR3A, HEATR5A, PHETA2, FRAS1, SLC25A21, DLL4, OXR1, XPO5, STX17,
TMBIM4, SUGCT, CNDP2, NANOG, CAMSAP1, SNRNP40, DSTYK, PARL, FAM114A1, DPP8, ABI2, CREM, C5orf34, HYI, SLC35B4, ANKFY1, ZCCHC7, I3LKY7_PIG, MSS51, LOC100524431, CZIB, KDM1A, AKT3, DDX52, KLHL22,
SLC39A14, ZBTB7C, RETREG3, CMTM6, RSPRY1, ST7, CINP, MIR935, CD37, DCP1A, RGS6, KLHDC3, ZC3H15, LHX9, SRSF5, OTX2, IGFBP2, MCAM, KCNE5, RUBCN, GALNT10, DLGAP4, TCEA1, PCDH9, SUOX,
GFPT1, PRPF3, FOLR2, MDN1, CHGA, PCM1, SF3B4, NCBP3, PTPRA, SLC16A9, STAT5A, ARL15, C2CD5, PABPC4, IQGAP1, RBPJ, GRSF1, MET, WAPL, SEPTIN7, EXOSC4, HCCS, PEX5, GPX7, GTF2E2,
SYF2, RGL2, ENTPD4, RSC1A1, PRELID3B, SLC35A2, SLC25A12, LRCH4, STARD7, PERM1, STK24, HIGD2A, REPIN1, GUSB, BOD1L1, PDGFRL, UBE2N, EXOSC8, EIF3I, MPHOSPH9, SLC1A5, SRSF4, ATG9A, CEBPD, MORC2,
DAB2IP, ACAT2, ATP6V0C, ZDHHC7, PJA2, KLHL42, CEP295, KLHL18, MIR181A-1, TIPARP, RNASEH2B, RBM8A, METTL9, IFI44, ACAA2, SCNM1, TMEM213, SMAD3, BMS1, SLC35B1, PSMC1, TAFA3, ENG, KIF21A, FCN2,
UHMK1, MTREX, MRPL13, FUCA1, TIMCC, FPGS, ALDH4A1, GAK, CYBB, IAH1, NBEAL2, ATP2C1, ATP6V1C1, BCL2L11, AGPAT2, MNAT1, CUX2, BICD1, IQSEC1, PSEN1, RBM7, HOXD8, PDE6D, GGA3, FHL3,
SAMD8, C1orf112, GTF2IRD1, SLC39A7, ELMO2, ZP3, KLHL5, COG7, ORMDL1, CDK13, WDR13, CCDC149, PIAS3, RFC2, RMI2, LRRC40, CMIP, HDAC7, NOB1, TTLL12, ITIH3, VEZT, AKAP11, DDX42, SLC35E3,
PRPF6, ST3GAL3, PTCH1, CCN5, RPL39, MSH4, UHRF2, MDK, LTN1, TGFBR3, ENTREP3, A0A5G2RNA6_PIG, MLH1, LOC100154128, RBMS1, TBC1D31, LOC100515348, COL18A1, GET1, ZNF329, MAP3K2, IPO9, ZNF644, GALT, NECTIN3,
SLC36A1, PHACTR2, FLRT2, XPO7, GPR180, SMAD9, EIF3E, NID2, PTBP2, DNMBP, FH, ATP6V1E1, MED17, CSTF3, SPG11, ZBTB43, ANKRD34C, EFCAB7, MRPL52, SYNE2, ZNF862, RCAN1, COMT, GALNT11, HEYL,
QPRT, MRPS15, ATL2, ADGRF5, SP2, ESCO2-2, HSDL2, DHX15, SYTL2, CSRP2, ADPGK, SUN2, TAF5L, LXN, CDC42SE1, SRSF9, TPRA1, TMOD3, BABAM2, EMCN, RWDD2A, HHAT, COX5B, COQ4, RBM5,
PPFIBP1, RPS6KB1, SND1, HDAC9, IARS1, INPP5B, SETD3, GMCL1, XRCC5, SYT12, ABAT, SUPT4H1, CHCHD3, CGNL1, LOC100524855, LAMB1, PRKCE, ITSN1, PPM1F, SLC12A6, CACNG8, ALKBH6, IVD, CHD2, MGMT,
RPL13A, COX7C, SCUBE1, FOXP3, NKD1, RCC2, GAPVD1, DCLRE1B, FOXN4, TMEM165, GTPBP4, TM2D2, MVP, MBOAT2, WDR6, RSRC2, BACE2, KCTD2, HM13, PACC1, DCUN1D4, LOC100525350, PAICS, TPPP3, NAA15,
BLTP1, SPTLC1, ABHD6, VIRMA, ZNF281, EDF1, LIN7C, CWF19L2, ROCK2, SFT2D1, MAP2K4, LMNB2, RIF1, TRPM7, NBEAL1, ZZZ3, LSG1, TIMM50, UTS2, KLF13, IREB2, SCAF11, FBXL3, SLC2A10, PPP6C,
SMN1, MANBAL, RPS6KA3, HELLS, TSC2, ECI2, BRPF1, SLC7A8, TAL1, TKTL2, GPHN, PPARGC1A, NCAPG2, NDRG1, SLC6A17, RNF40, TEX264, RIC3, SLC25A17, HECTD1, NFASC, EPHA5, PUM3, KIF7, ACVR2B,
CXXC1, NFKBIZ, XK, SLC39A9, PKIA, PTPN21, PNPLA4, PRDX3, WSB2, WBP11, PLA2G3, EXOC7, DBNDD2, CHN2, ESS2, RNF115, SECISBP2L, TAOK2, UBQLN4, DESI1, KIF4A, CXADR, TTC28, MIR105-1, ZNF827,
JAK2, TEAD4, COG1, IFT88, NUDT4, FXR2, RGMA, CCNJ, M6PR, PDZD8, TLN1, SDF2, DTWD1, MGME1, PSMD8, FAM171B, CNOT2, ZBTB33, POPDC1, FAM102A, A0A5G2RGZ8_PIG, TMEM278, ORC5, AAGAB, LACC1,
NOP10, EIF2B2, VPS72, SRGAP2, STIM1, UFSP2, MEGF9, F1S4M2_PIG, DR1, LHB-2, RCSD1, LDB1, ZDHHC3, PRPF4, THBS2, HMG20A, FKBP14, UTP4, LARP4B, FKBP15, RPLP1, WT1, PHACTR3, ATP5PO, PTN,
RAD51AP1, SNTB1, NCKAP5L, QRICH1, TRARG1, FBXO17, PRPSAP1, GOLGA3, HDAC6, PYROXD2, KCNIP2, TRANK1, DGKQ, GALM, SLC71A1, ZNF142, EMC2, HEBP1, DAAM2, ADORA1, SOBP, ARID4A, CTSZ, SASS6, ACP2,
CRTC2, SCARA5, HIC2, CLPTM1L, DHX57, PALM2AKAP2, TXNRD1, CHEK1, DNAJC15, MROH1, ZZEF1, GTF2A1, CTIF, NKRF, TRIM33, SNX9, TUT7, BBS4, GTPBP1, DNAJC8, ACTL6A, RARS1, SEMA4G, KLF8, CERS5,
F1RHI4_PIG, TOP2B, RLF, PCSK7, DIAPH3, SH3GLB1, GORASP2, AKR7A2, BTBD9, TMCC1, SPECC1L, WDR75, POP7, PDCD11, OSBPL10, KDM6A, PRKCA, LRATD2, GPATCH2L, ANXA4, PRPS1, MYO9A, PHEX, ZNRF3, EPB41L4B,
REPS1, B3GALNT2, A0A286ZS34_PIG, RCOR3, ZMYM4, RBP1, ARFGEF3, POLR2G, STIP1, MAP2, ALAS1, EHD4, SLIRP, ASAP3, MAN2A2, NAALADL2, ARNT, EPHX1, ARAF, GGT5, RPA1, SCFD1, RILPL1, ssc-miR-1249, TRIM8,
TPCN1, MAL2, NCKAP5, MIA3, KIAA1671, EHBP1, SGMS1, INTS7, LOC100515534, ART4, PHIP, GLO1, PPAT, VMA12, USP45, CEP192, USP37, SNX19, TMEM175, LOC110259080, PLCB1, CARF, LOC100624152, NEK1, GRAMD1A,
HVCN1, MICU1, RHOA, NLRC5, DMTF1, PEAR1, TMEFF2, RAB3GAP1, METAP1, AVPI1, CPLANE1, STRADA, LIAS, MYCBP2, N4BP1, AKIRIN2, EXTL2, DOCK8, RTN4IP1, IGDCC4, ADAMTS2, WWP2, NIF3L1, FKBP1B, NT5C2,
CDC25B, EFR3A, NACC1, CTDSP2, FCER1G, ITM2A, I3LN83_PIG, NR2F1, ADAM19, GLS, TMEM248, EPC2, DHDDS, PEG3, WDR20, KITLG, ANKRD9, MX1, MAD2L1BP, MAGT1, RGS7, ABCA1, OXSM, PAFAH1B1, AUP1,
NR2C1, SNRPA, ARPC1A, PANK4, NIBAN2, ALG8, NPC2, NUBP1, ITPK1, IP6K1, SUCLG2, CAB39, TBX3, LIPG, EXOSC10, GPATCH2, PAF1, RCBTB1, HDDC3, ZNF362, EDRF1, IFT43, PDP1, ETFDH, PARP3,
SORBS1, MMP14, SERPINE1, RAB9A, NDUFB2, EIF1AD, SMAP2, ERMAP, ANAPC16, PABPC1L, NHEJ1, CREB3, JTB, KCTD9, CD2, DIXDC1, ABTB1, RIPK3, TTC9, TMEM44, RADIL, ABCA5, PSMB3, RNF11, IL17D,
ZFPM2, HAMP, FEZ2, SEC61A2, ARPIN, BAX, NRM, RNF19A, LGALS7, SH3D19, EIF1AY, KIZ, SORBS2, CYGB, DOCK9, MIR192, SLC39A1, VWA5A, CMAH, CMPK1, AP3M2, TMEM184C, TGFBRAP1, RAB6A, RBM47,
RPL21, ABCB8, GLYR1, LOC100153598, HPS1, BARD1, MPDU1, OSMR, ANAPC2, ADAMTS9, RPP21, RANBP10, ZNF398, MCUB, ZBTB10, PLEKHM3, TLN2, EIF5B, PI4K2A, AGA, VPS37A, EBF1, TMEM183A, EFTUD2, TXNL1,
DTNBP1, ARID5B, ssc-miR-139-5p, EEFSEC, ATP7A, ARNT2, ZKSCAN1, TCN2, ZKSCAN8, AKT1S1, LOC100513346, ASB6, NHSL1, PRORP, USP34, TMTC2, RCBTB2, HEPACAM2, IRF3, ADAM22, UBR2, ZFP30, UMPS, RSL1D1, C5orf24,
GFUS, CACHD1, F1RJS7_PIG, PISD, FUNDC2, ST6GALNAC2, SALL2, PDPN, RBKS, GALNT2, RPS25, PCLAF, TMTC4, MINK1, RAD54B, ARHGEF3, LATS1, CA11, RPF2, SAP30BP, AARS1, COQ10B, SLC8A1, TTC33, DET1,
NAGLU, FMR1, XKR6, CDKL5, WNT2B, ERP29, DYRK1B, TM7SF3, UTP23, SLC30A3, CLEC11A, LIN52, AKAP12, CORO1C, HDGFL3, COL4A1, ALDH6A1, GORASP1, NMNAT2, FANK1, ATAD1, PDS5B, C8orf82, RNGTT, EPHB2,
SMARCA4, TESK1, ZNF148, CCDC88C, NPR1, ARMC9, CWF19L1, CRISPLD1, BNIP1, WBP1, SQOR, CHPT1, FAIM, NAB2, MBTPS2, ECE1, GNPTG, KANSL1, STX18, MFSD8, CCDC127, ABCC10, VPS35L, RAD21, MIR342,
SLA2, HSD3B1, TCTN1, MIS18BP1, DKK2, ZFP14, LGI3, VPS4B, ORC4, HDAC5, SMARCAD1, TSKU, LRPAP1, AHCTF1, ZNF70, CENPK, SH3BGRL, SYNGR1, CASP9, PLAT, GSTO1, RELT, R3HDM1, MIEN1, ZMIZ2,
ARHGEF12, GFRA1, KAT6B, POLR1H, FAH, SPOPL, CDH13, IPO13, TMEM67, GLRX5, SPON1, STARD3, WDR43, RICTOR, DNAJA2, GTF3C4, FOXQ1, RPL27A, DCUN1D3, LRRN4, MRAS, LZTS1, SLC38A11, DZANK1, PLPBP,
CHMP5, LRIG1, PDLIM5, CDC42BPB, SLC44A1, VAX1, FAM199X, ADAMTS20, KMT2D, F1SCQ0_PIG, F1RXG7_PIG, PRMT2, ECHDC1, TCP1, TMEM106A, HCN3, TMTC1, WLS, ZP2, GRK3, SLC19A1, TARDBP, LRPPRC, MAU2, FBXO11,
SKIL, LMO4-2, SRSF11, PTOV1, LOC100155138, IFT52, FAIM2, USP40, APLP1, PLCE1, POLR2H, AHR, CEBPG, RALA, DELE1, GLUD1, BMP2K, ELOA, ZDHHC17, ZFC3H1, ECM1, LOC100736569, LOC110258642, ANAPC15, CRLF3,
PTPN11, LOC102162486, ITGA9, BACC1, PDCD4, ZNF664, FBXO30, TENM1, CLDN1, SCARF2, SEC61A1, NUP214, VAT1L, CWC25, FAM13C, ABI1, SENP5, RAB2A, CDKN2B, SMARCB1, RTF2, THOC6, EAPP, FBXO32, SPAG1,
NTAN1, PHLDA1, BLOC1S2, EPG5, TNFRSF12A, CACNB2, USP15, SRP72, ATG13, PLBD2, LCAT, CRAT, SCYL2, RAPGEF2, SAMD4B, ADCY5, BANP, SDF4, KLHDC10, NUP133, CEBPZ, UPRT, PPP1R12B, TYSND1, ASPDH,
FNBP1L, RUFY2, UTP25, NSDHL, ELOB, STXBP1, TULP4, COX4I1, LOC110258620, SSR4, GATA4, LOC100523244, CPEB4, KDELR1, POLR3K, NDUFS6, ANGEL1, DEUP1, PWP1, KHDC4, ACADL, PPCS, TRMT6, CITED1, BTG1,
MATN4, RET, PRKD3, NDUFS7, TENT5A, MIR7-2, BSDC1, HS1BP3, CPEB3, PAXBP1, LRP8, MIR23A, ZNF384, NEMF, PRSS23, DDX1, SMARCC1, APH1A, LOC100519473, SLC30A4, NOP53, KANK1, SMC2, GPC1, ssc-miR-199b-5p,
MRPL50, RDH11, SHTN1, ATP23, AGER, ZNF800, TATDN2, TLR4, LOC100738642, TTC1, BRD7, GP1BB, ACSS1, ARHGAP28, TMEM39A, EIF4EBP1, VSIG10, GALK1, NAGK, QRFPR, PARP11, XPO1, NCOA7, RAB31, PDAP1,
BACE1, STRADB, SUPV3L1, IKZF3, GAMT, MAP3K7, LDLRAP1, TAMM41, RGPD4, LANCL2, PHF19, MRC2, CYRIB, LEO1, MPDZ, RNF103, MTARC1, KCTD1, KIF11, FGD6, RABAC1, PACSIN2, PARM1, EMC10, AP2B1,
AP3S2, PREX1, PTPN12, LHFPL4, ZEB2, FGD1, HSF2BP, INTS1, SOCS3, ALS2, CUX1, CNOT4, ADAR, CUTA, NTRK3, ARHGAP17, OGFOD1, PLEK2, RIC1, ARHGEF26, RFK, FGFR1, CTTNBP2NL, TEK, PAN3,
ESYT1, PUF60, ENTPD6, AIFM2, LOC102158693, COPS2, ATPAF2, SLC35F5, SRP68, DIPK2B, GLIS2, MIR130B, TNRC18, CAVIN3, MSL2, LYST, CHURC1, BRIX1, ERGIC1, SPPL2A, EEIG2, LZTFL1, NIPSNAP3A, XRN2, ERAL1,
DUSP12, POLR2M, ALKBH5, MAP7D1, VPS13B, RBCK1, RUVBL1, KCNC2, LOC100522401, AUH, RCOR1, LOC102164547, HERC1, SDK1, LRIG2, NCKAP1, SLC25A28, AHCY, HIPK4, UCHL3, ST3GAL4, MCFD2, UTP11, ATP1B3, INO80,
BLNK, NME7, CD2AP, NRARP, LDAH, MLLT3, LOC100521562, SEPTIN11, PIGT, HRH4, ABHD4, FAM149A, SETDB1, SBDS, C1orf198, KIF16B, MCU, MAP1LC3B, CENPI, PHF2, ANAPC7, ERBB4, EDNRA, ING4, ZBTB41,
TMEM37, NCAPD3, THBS3, ATG16L1, TMLHE, TIPE3, PDPR, BRI3BP, NT5DC1, CSF2RB, NRBF2, UBALD1, TRA2B, MAN1C1, APOA4, FGF12, U2AF1L4, VAMP3, ADGRB2, MRPL49, JPT1, POGLUT1, MIR124A-2, NPC1, ATG5,
PIK3C2B, ALDOC, WASF2, MRTFA, SIRT1, DHRS7, F8A1, RGL1, SENP3, HSPB8, DECR2, PDCD5, ASF1A, NEK4, USP38, LOC102166678, KTN1, ALPK1, ALG13, ARPC1B, IFT122, SUCO, MBD2, CNIH1, PCSK1N,
PIP5K1A, RAB11A, SAP30L, NPPC, PRRX2, TNS1, MAPK10, SCML2, GART, GNPTAB, RAPH1, A0A287B5Q2_PIG, I3LLG5_PIG, RAP1GAP2, PLEKHA3, ZNF24, CYP2A19, USP10, HR, CDC20, NLRP7, BHLHE40, LYVE1, UFC1, DBT,
SMG6, TGFBR1, RBL2, DMPK, ASCC1, USP28, TUBGCP4, AREL1, REST, LEPROT, AGO2, GLIPR2, EFCAB14, POFUT4, FAM8A1, TRERF1, HSPA13, RAI14, TMUB1, AGTR1, GSG1L, CORO2B, TSC1, OSCAR, C6orf89,
HACE1, A0A5G2RBJ3_PIG, LGALS1, APEH, SFRP1, KAT14, NEDD4L, WDR26, THAP5, PRR15, NELL2, GRIN2C, AVEN, NOM1, SYAP1, PEDS1, SMYD2, ZHX1, PRPF40A, MFAP3, TRAM1, CRYM, AEBP1, SP4, HSPB6,
RASAL2, ARHGEF6, YBX1, SS18, LRRK2, PACS1, IDH3A, ILDR1, AFDN, SLC8B1, PA2G4, MIEF1, DSPP, ASAP2, SYNGAP1, FBRSL1, CIB1, NXPE3, SOCS4, INTS14, GMPPA, FARSB, SNORC, DLG1, ASB1,
FKBP4, UBTD2, LOC100622780, REPS2, DHX35, EMP3, PLOD1, SNRPG, NDFIP2, RBM22, MIR195, SLAIN1, ARFIP1, UBE2A, PCCB, MMP16, NAV3, AMFR, NR5A2, MYBL1, SYT9, BTBD1, DNAJA1, MAML2, PDSS2,
BUD13, ARRB2, FNBP1, NOVA2, DLL1, XPOT, LIN54, TTLL5, MCEE, WFDC2, TTC14, TRIM24, PSKH1, CCNB2, TNC, GNL2, GAS7, ACTR8, MTMR1, MSANTD3-TMEFF1, SRP9, PECR, BRK1, ADCYAP1R1, TRDMT1,
MAPK14, LOX, COX6B1, ETNK2, ARHGAP32, PLCG1, P3H2, KDR, ARHGAP29, SLC25A29, RABGEF1, CLK2, ADCY2, ITGA6, LOC100524144, EHMT2, MTR, AMZ2, NAA25, CYLD, RUNX1, IQCE, LMBR1, FMNL2, BBC3,
SLC4A4, ETS1, RING1, AASDH, ATRN, ARL6, NCOA5, POT1, TTLL1, SCD5, ABCC5, MYBL2, A0A5G2QDW9_PIG, WDR11, LOC100510975, FZD7, MIR27A, MED12L, CLTC, TMEM229A, TIMM22, ssc-miR-150, NIN, PLK4, POM121C,
CHST3, RARRES2, LOC100515643, ANAPC10, MMS22L, SCAF8, IKZF4, MSMO1, CRHR1, SIN3A, MKRN1, BRD3, FOXP2, FAF1, COG8, MTUS1, LRCH2, ENOPH1, PLEKHM2, COX5A, MTHFD2L, GATC, ITSN2, CNOT3, COX15,
RNF170, NUP155, GRAMD2A, FAM76A, STOX2, N4BP2, ACER3, TNS3, PAFAH1B2, MBNL2, SBNO2, RC3H2, KREMEN1, MTM1, VPS4A, NRG3, DEF8, MOB1B, DERL1, SNX13, SMARCA2, MED27, GOLM2, FOXN2, SARM1,
ENTPD7, HEY2, TP23, TIPIN, ZMPSTE24, TMEM70, POPDC3, MXD1, ANLN, OGFOD2, SCPEP1, SLC38A12, NUP50, EGLN3, PHLPP1, GPANK1, UBFD1, CLDN5, KCNC3, B4GAT1, ANO6, SCAI, ITGA3, OPHN1, NAP1L1,
CCL21, PDCD1LG2, INPP4B, CSTF2T, TXN2, MFSD6, MAPDA, JPT2, CLNS1A, NPEPPS, ADO, KLHL24, UNC5B, ZBTB38, CTBS, SLC6A4, LGI1, CNPY2, ACP5, HPS3, SETD7, EZR, KLF3, NBL1, TCTN3,
NAMPT, NCAPG, OGFOD3, HEATR5B, ZBTB47, PRPF39, PTTG1IP, WDR47, MTPAP, SEC23IP, TMEM254, MACROH2A2, EMG1, CTSO, RBM17, SRGN, GUCY1B1, ARHGAP6, RNF139, TCF25, ZNF507, PCCA, ATIC, C1QL4, ZNF318,
OPTN, ZC3H13, ZNF75D, TOX2, CEP164, BTG3, HERC4, KCTD20, ZSCAN26, QSOX1, NFKBIL1, CCDC14, ATAD2, ASPHD2, FCGR2B, BNIP2, SLC38A6, ALDH18A1, TRIM39, NR4A3, HMGXB4, ANK2, DGCR8, PPWD1, RNF149,
CDK16, CTSA, PCNX4, FAM20B, HBB, PLXND1, ARPC4, RAB3D, CHSY1, SSBP1, CCT6A, K7GNK3_PIG, GALNS, FADS6, IL13RA1, DNAJC1, ITGB1, NAA50, I3LFU3_PIG, UBE2Z, HEBP2, LIMS1, LOC100153468, PARK7, KDM4A,
KIF24, CENATAC, TERF2IP, AMD1, LOC100153205, HAS1, LMF2, SMU1, SCAMP3, CHD1L, PFKFB3, INTS8, INTS3, RWDD4, ABCB10, GTF2I, TDRD3, SERINC3, BTD, CCDC39, ERFE, LOC100522569, GNG10, BROX, BOC,
C3, TRIM23, CYTH4, ROR1, WDR19, HSPA12A, PPP1R10, POMT2, IGFBP6, POFUT2, HSD17B10, SHISA9, DCAF1, UFD1, CEP68, MBTD1, SPRYD7, INPP5K, CLN6, ASH1L, CCNG2, TMC7, RACGAP1, SMCP, PRXL2C,
SNAPC3, ALKBH2, GLMP, PROX1, GLDN, AKAP9, ACBD5, ERG, SELENBP1, EIF3D, ARFGEF1, TBC1D1, ARRB1, SEC22C, SMC4, CASC3, ATP5F1E, KAT2A, SFMBT2, KYAT3, CYP3A22, PRRT3, ZNF445, RTN4RL1, VTA1,
NDEL1, TBCB, CIZ1, SYCE2, LRRC8A, RPE, BCR, SCART1, EXOSC9, METTL25, U2SURP, DNAJA4, ALCAM, GNAI3, CREB5, SEPTIN5, RPS7, PLA2R1, NGEF, VSIR, CLPTM1, CLCC1, CDK20, MMRN1, GRAMD1C,
C1orf21, NFYC, GOLT1B, SRC, GHSR, MITF, CARMIL1, MTHFSD, SPO11, XPC, C9orf72, PAFAH1B3, PAFAH2, INPPL1, ZFHX3, AKIRIN1, MKNK1, MIER3, KAT8, SLC52A3, CD86, RBBP5, NDUFS2, MIR874, NPRL3,
RFWD3, SLC25A24, RTN4R, EPHX2, TOMM20, DLC1, SSPN, TTC39A, GATAD1, NSD2, GGA1, ZNF536, USF3, TRMT10B, MSANTD2, WASF3, AP4E1, TMEM259, WDR7, PITPNB, EXOSC6, F1RNZ2_PIG, CNOT11, FRMD4A, MRPL46,
PEX11A, TBC1D9, SPG7, GPC4, CPXM1, NEDD1, SLC5A2, B3GLCT, PTPN9, DNMT3B, MRPS26, ZXDC, SHQ1, DENND5A, RHEB, BICC1, MTFR2, KCNJ8, EXD2, DNAJB5, TMEM98, ATOSA, PMPCB, JARID2, NGLY1,
TRAF3, ZNF703, ADAM10, ZMIZ1, ITGA11, BEX3, DENND4C, GLMN, MRPL3, GALNT18, XPR1, TMEM214, CFH, MCCC2, HMGB1, RFC4, KDM5C, RELN, DNAJC16, WDR31, TRIM47, CNOT6L, DEPDC5, HCFC2, WIPF1,
DCPS, WARS1, TIA1, NXN, MCOLN2, RPL3, H2AW, UBXN4, IRAK1, LTA, DYNC1LI1, C2orf88, PODXL, IL1R1, PDE7B, TRMT2A, SULT4A1, MAPKAPK2, GALR3, CHMP2B, WEE2, AP2M1, BAG2, PBX3, CD4,
TMEM115, BTRC, DCAKD, IMP4, PLSCR4, DDX54, RALGPS1, PECAM1, RAB36, ATP5MF, RFC5, TBL2, RRP15, HECTD2, ERGIC3, CAMKK2, PSMD3, CRYZL1, PARP16, MTMR10, CACNA1D, CLPB, LPAR4, CDKN1A, SLC7A2,
WDR59, PRKG1, COL14A1, HMGCS1, ACADSB, LOC100518170, PALS2, PLK1, ITGA1, GTF2B, RALB, DCT, AATF, DRAM2, CRADD, GINM1, ESYT2, ATG2B, ICE2, COPZ1, ATP6V1D, TTL, K7GSB8_PIG, ZSCAN29, NUP210,
INVS, TRPC4AP, SCRN2, PCBP4, FGFR1OP2, RXRB, HIBADH, A0A287AX26_PIG, PPA1, PCDH15, GPX8, NCK1, PLXNB3, TOR1AIP1, HDHD2, SBNO1, INPP4A, TMEM144, SLITRK5, BRCA1, MRPL53, ZDHHC2, NFS1, FDXR, DDHD1,
ARL8B, SLC2A8, HSF2, NUMA1, TMEM176A, NLRP12, RBBP9, SOX17, VTN, CAMK1, FBXO5, CNPPD1, MICAL3, CABLES1, NPEPL1, A0A287B6P1_PIG, CENPM, SETDB2, MTFR1L, ADGRL4, SLC7A7, PXMP4, DIP2C, CDCA7L, SCLY,
USP4, TSHZ1, EMC3, CCDC90B, SETBP1, KRAS, COQ2, COMMD1, CTNS, NBN, RIOK3, SFXN3, MAML3, MIR182, GON4L, IFT46, CCDC82, SHISAL1, EFNB2, LRBA, MRPL20, TXLNG, SOS1, ATP9B, CSDC2,
PBK, MNX1, TRMT112, PTGES2, PDCL3, UBE4B, PTGFRN, BIN1, ITGA2, RNF111, CTDNEP1, ZNF462, ANKRD10, A0A5G2QQM5_PIG, ILDR2, UPF3B, TRNAU1AP, POLR3D, LSMEM2, THY1, MYO1E, STMN2, DMXL2, GMFB, POGZ,
PAX2, THNSL2, XPNPEP3, GSPT1, NUP98, NAA35, PLAGL1, COG6, PKD2, HNRNPAB, UBLCP1, MCAT, RHOH, MDM4, MGRN1, DPCD, LOC110257159, POPDC2, ATXN1L, RETREG1, VPS26A, NCEH1, DOCK3, CABCOCO1, CAPN5,
WDR48, NEBL, USP3, ROCK1, CDK12, SLC52A2, C8orf37, FXYD7, OLFML2A, SNX30, HIVEP1, EP400, PCK1, SMAP1, TTC39C, CHST15, ACIN1, DENND11, SPTAN1, A0A5G2R6Z1_PIG, TADA2B, OCRL, MRPL1, ZNF618, SUCLA2,
EMC1, FBXO15, SH3RF1, COPS5, SEC24B, SLC35B2, SLC41A3, SEC22A, DCTPP1, VSTM4, DNAJB9, GEMIN5, CKAP2L, FBXW11, CHIC2, LGALSL, ZNF609, ANAPC4, CAMTA2, FNDC3A, DPF3, ADH5, KMT2C, ATP5MC3, NRBP1,
YLPM1, OPA1, POLI, PHB1, TLE2, CUL7, KANSL2, DCAF8, GRK5, GDPD5, ATP11C, PIGA, UBE2W, RARA, IKZF5, ALDH1A2, GSTM3, PRMT1, HIP1R, PLEKHF1, SLC37A4, DDX18, FIS1, SYT10, ZCCHC24,
LTBP2, CDK18, NMT1, A0A5G2RHI4_PIG, FBXO42, ITGB1BP1, ARF6, KCNN3, IHH, MTARC2, VIPAS39, JAM2, SLC33A2, HERC2, LRRC39, PLEKHH2, CPT1B, NOL3, SESTD1, TVP23C, BSCL2, TFRC, DNAJC14, PPP1R15A, CACNG4

Term: ovary
One of the typically paired essential female reproductive organs that produce eggs and in vertebrates female sex hormones.
Identifier: BTO:0000975
Parent terms: is a female reproductive gland; is a internal female genital organ
